Pathway: Purine Nucleoside Phosphorylase Deficiency
Species: Rattus norvegicus
Database: SMPDB, Enrichment Map gene sets
Identifier: SMP0000210
Note: members projected from human orthologs

Genes (34):
- Gda (guanine deaminase)
- Gucy1a2 (guanylate cyclase 1 soluble subunit alpha 2)
- Atic (5-aminoimidazole-4-carboxamide ribonucleotide formyltransferase/IMP cyclohydrolase)
- Nudt2 (nudix hydrolase 2)
- Adsl (adenylosuccinate lyase)
- Pnp (purine nucleoside phosphorylase)
- Adcy2 (adenylate cyclase 2)
- Entpd5 (ectonucleoside triphosphate diphosphohydrolase 5)
- Xdh (xanthine dehydrogenase)
- Itpa (inosine triphosphatase)
- Ampd1 (adenosine monophosphate deaminase 1)
- Gart (phosphoribosylglycinamide formyltransferase, phosphoribosylglycinamide synthetase, phosphoribosylaminoimidazole synthetase)
- Guk1 (guanylate kinase 1)
- Aprt (adenine phosphoribosyl transferase)
- Entpd8 (ectonucleoside triphosphate diphosphohydrolase 8)
- Atad1 (ATPase family, AAA domain containing 1)
- Adss2 (adenylosuccinate synthase 2)
- Gmps (guanosine monophosphate synthase)
- Nudt5 (nudix hydrolase 5)
- Pde10a (phosphodiesterase 10A)
- Nme6 (NME/NM23 nucleoside diphosphate kinase 6)
- Impdh1 (inosine monophosphate dehydrogenase 1)
- Rrm2 (ribonucleotide reductase regulatory subunit M2)
- Pfas (phosphoribosylformylglycinamidine synthase)
- Prps1l1 (phosphoribosyl pyrophosphate synthetase 1-like 1)
- Dguok (deoxyguanosine kinase)
- Gucy1b1 (guanylate cyclase 1 soluble subunit beta 1)
- Ada (adenosine deaminase)
- Pde4d (phosphodiesterase 4D)
- Ppat (phosphoribosyl pyrophosphate amidotransferase)
- Hprt1 (hypoxanthine phosphoribosyltransferase 1)
- Gmpr (guanosine monophosphate reductase)
- Txn1 (thioredoxin 1)
- Paics (phosphoribosylaminoimidazole carboxylase and phosphoribosylaminoimidazolesuccinocarboxamide synthase)
